Organism: Xenopus tropicalis
Source: Gene Ontology annotations
Aspect: biological process
Evidence codes: IBA biological aspect of ancestor

Genes annotated directly (2):
- lgmn (legumain): involved in, IBA
- tmem208 (transmembrane protein 208): involved in, IBA

GO term: vacuolar protein processing
Protein processing that takes place in the vacuole. Most protein processing in the vacuole represents proteolytic cleavage of precursors to form active enzymes.
Identifier: GO:0006624
Parent terms: is a protein processing
